microRNA set: Ttc5
Species: Mus musculus
Database: miEAA, miRTarBase mature

microRNAs (7):
mmu-miR-804, mmu-miR-3082-5p, mmu-miR-139-5p, mmu-miR-759, mmu-miR-3089-5p, mmu-miR-665-3p, mmu-miR-1195
